Organism: Homo sapiens
Source: ChEA3 tissue library, liver
Content: genes co-expressed with the factor in samples of this tissue

Co-expressed genes (300):
RHOXF2B, RHOXF2, PAGE2, SSX3, PAGE2B, CT47A6, ACTBP8, FKBP4P7, RFPL4B, MAGEA6, MAGEA5P, CT45A6, MAGEA12, FKBP4P6, MAGEA4, MAGEA3, STPG4, RP1-321E8.5, SSX1, FMR1NB, PRSS38, SUB1P3, IL15, CT47A1, MAGEA2B,
NOC2LP2, MAGEA11, DSCR8, RP11-308D16.2, RP11-559N14.6, RPL18P13, CT47B1, RP11-597K23.1, OR4Q1P, RP11-153I24.5, TUBA4B, CT45A5, MAGEA10, RARRES2P9, CT45A3, MAGEA1, RP11-396M11.1, CT47A11, CSAG1, AC008268.2, DPY19L2P2, TPH2, AKR1C3, MAGEA8, CT45A1,
CSAG2, CLEC2L, FTLP3, CSAG4, GTSF1, RP11-10O17.1, GAGE10, MAGEA9B, RP11-366M4.17, PYY, RP1-249H1.3, AL590235.1, CDH8, MAGEA2, FTLP2, AF111168.1, HMGN2P16, CT45A10, AC017081.1, AC017081.3, LHCGR, MRLN, ATP5F1AP1, SLC25A5P5, RP4-725G10.3,
RP11-134G8.2, CGRRF1, RP11-640N20.9, UBE2SP1, ZNF595, VGF, TUBA3C, RPL23AP75, RP11-118D22.3, SNRPEP2, TRIM60, SLC22A20P, RP11-339A11.1, MED9, DLEU1, AC010412.1, AC022405.1, HSPE1P3, FTH1P16, C5orf58, PCID2, GAGE12E, RP11-463H24.1, CH17-60O17.11, IGHVII-44-2D,
BTF3P5, DUXAP9, SSX4, SSX4B, LDHAP5, TM4SF19, HSPD1P18, NOC2LP1, RP11-173E2.1, IFITM2, FTH1P4, LDHAP3, KLF2P4, RP11-314A20.1, RNASE10, SPESP1, CSAG3, HMGN2P10, RP11-33A14.3, RIMS2, AC007163.1, RP4-765C7.2, TMEM145, SLC18A1, FTLP5,
RP11-465N4.2, SSX6P, AC133141.1, CTAG1A, NPM1P23, CA7, IFITM8P, CD177P1, RP13-77O11.8, SSX15P, LVRN, PRAME, L2HGDH, RP11-506B6.7, GAGE12H, AC243945.1, TUBB8P7, BRDT, TYRL, AC073333.1, CCDC157, RP11-136I14.3, PPIAL4F, FTH1P8, EIF4A1P2,
KRT20, EIF4A1P10, RPS26P35, RPL23AP74, PPP2R2B, GAGE1, IRGM, GAGE13, CH17-472G23.2, CRH, RBBP4P4, P2RX5-TAX1BP3, RPSAP32, CARTPT, RP11-730G20.2, FUCA2, NTS, NFU1P1, RP5-961K14.2, DMAC2L, MS4A13, AL023875.1, PDCL2, EIF4A1P4, NME6,
REEP2, DNAAF10, LCTL, ACTG1P14, PIGBOS1, RP3-406C18.2, SSX5, RP11-64K7.1, PSMA6P4, FTH1P21, RP11-382M14.1, HMGN2P11, OIP5, COMMD3-BMI1, SNRPEP7, TSSC2, SENP3-EIF4A1, FOXN3P1, CTD-2014B16.2, NDUFS5P2, RP11-232L2.1, HNRNPCL4, NHP2P2, LDHAP4, RP11-754I20.1,
NANOG, HNRNPCL1, TUBB1P1, CRLF3, FRG1HP, H2BC19P, AC007238.1, RPL23AP2, ZFP57, INGX, RPS15P5, RPS3AP9, RP11-288E14.2, NME1-NME2, RPL23AP21, BCAS4, TUFMP1, IGHV3-22, GAGE12J, UBBP1, ASS1P11, PRPS1L1, AL136097.1, REN, U47924.6,
TUBBP6, HMGN2, GABRR1, SERF1A, PAGE5, STK4, SIDT1, SPANXD, PABIR3, PIGL, TUBB4AP1, GJB7, ARIH2OS, PSMC6, RP3-391O22.3, TUBA4A, XAGE1B, LDHAP7, PPIAP2, KIAA2012, SEMA4D, ADAT1, SSTR2, MAGEA9, CHM,
FTH1P3, H1-12P, MYT1L, TSPAN10, AC006033.22, POLR2J4, GRTP1, CYCSP25, ZNF556, MTCYBP18, COCH, AC111200.2, HMGN2P21, EMP3, CTAG1B, RILPL2, SNUPN, SLC26A8, ATCAY, RBM4B, VMA12, RP3-481A17.1, FTH1P12, RPS10P5, CHCHD2P4,
PMPCAP1, HNRNPA1P65, RPL30P3, MS4A4E, RPL13P12, GYG1P1, VCPKMT, TKTL1, TUBAP2, PAGE1, BCORP1, XAGE1A, FTH1P23, RPL23AP84, ZNF583, B3GALT1, MAGEC2, RP11-58E21.1, VBP1, DUSP28, ZNF345, RP11-959F10.5, SLC25A51, CD3D, GNGT1

Transcription factor: ZNF80 (zinc finger protein 80)
